infarction
Homo sapiens, Harmonizome dataset GeneRIF Biological Term Annotations

Set type: biological term
Association: gene-biological term associations from literature-supported statements describing functions of genes
Measurement: association by literature curation

Genes (447):
ABCA1, ABCC6, ABCC8, ABCC9, ABCG1, ABO, ACE, ACE2, ACKR2, ACVR1, ADAM10, ADAM17, ADAM8, ADAMTS1, ADAMTS13, ADD1, ADH1B, ADH1C, ADIPOQ, ADM, ADM2, ADRA2B, ADRB1, ADRB2, AGER,
AGT, AGTR1, AHSG, ALB, ALDH2, ALMS1, ALOX5, ALOX5AP, ANGPT1, ANGPT2, ANXA5, APEX1, APLN, APLNR, APOA1, APOA5, APOB, APOC3, APOE, APOH, APP, ARG1, ATP5PF, ATP6AP2, AVP,
B2M, BBC3, BDNF, BRAP, BRCA2, BRINP3, BSG, BTN2A1, C3, C4B, C5, CA3, CACNA1B, CALCA, CBL, CCL11, CCL2, CCL21, CCL5, CCR2, CCR5, CD14, CD163, CD34, CD36,
CD40, CD40LG, CDKN1C, CDKN2A-AS1, CDKN2B, CETP, CFH, CHGA, CHIT1, CKM, CLDN5, CLEC16A, CNR2, COL5A2, CP, CPB2, CPT1B, CPT2, CRP, CSF3, CST3, CTSD, CX3CR1, CXCL12, CXCL8,
CXCR4, CYBA, CYP17A1, CYP1A2, CYP2C19, CYP2C8, CYP2C9, CYP2J2, CYP4A11, CYP4F2, DDAH2, DDX39B, DKK1, DNASE1, DPP4, DRD1, EDN1, ELANE, ELN, ENG, ENHO, ENO2, ENPP1, EPHX1, EPHX2,
EPO, ESR1, F10, F11, F12, F13A1, F13B, F2, F2R, F3, F5, F7, F8, FABP1, FABP2, FABP3, FADS2, FAIM2, FAM20A, FAP, FAS, FCAR, FCGR2A, FGA, FGB,
FGF2, FGF23, FGG, FLT1, FN1, FNDC5, FTH1, FTO, GAS6, GATA3, GATA4, GCG, GCLM, GDF15, GDNF, GHRL, GJA4, GNB3, GOSR2, GP1BA, GP6, GPX1, GSN, GSTCD, GSTM1,
GSTP1, GSTT1, HABP2, HBA1, HBB, HFE, HGF, HIF1A, HLA-DRB1, HMGB1, HMGCR, HMOX1, HP, HSPA12B, HSPA4, ICAM1, ICOS, IFNG, IGF1, IGFBP1, IL10, IL12B, IL17A, IL17F, IL18,
IL1A, IL1B, IL1RN, IL23R, IL33, IL4, IL6, IL6R, IL6ST, ILF3, INHBA, INSIG2, ITGA2, ITGA2B, ITGA9, ITGB1, ITGB3, ITIH3, JAK2, KCNJ2, KCNMA1, KCNN4, KDR, KIF6, KLK1,
KLK3, KRT18, LAMA3, LBP, LCAT, LCN2, LDLR, LGALS1, LGALS2, LGALS3, LIPC, LIPG, LPA, LPL, LRP1, LRP8, LRRFIP1, LTA, MANF, MAPK1, MAPK14, MAPK3, MAS1, MASP2, MB,
MBL2, MDK, MEF2A, MEFV, MGP, MIA3, MIAT, MIF, MIR1-1, MIR125B1, MIR1291, MIR133A1, MIR133A2, MIR133B, MIR146A, MIR149, MIR150, MIR155, MIR17HG, MIR186, MIR195, MIR196A2, MIR208A, MIR208B, MIR210,
MIR30A, MIR320B1, MIR328, MIR34A, MIR423, MIR451A, MIR491, MIR497, MIR499A, MIR663B, MIR92A1, MIRLET7B, MMP1, MMP10, MMP14, MMP2, MMP3, MMP9, MPO, MTAP, MTHFR, MYBPC3, MYDGF, MYOCD, NAMPT,
NEWENTRY, NFKB1, NFKBIA, NFKBIL1, NGF, NOS3, NOX4, NOX5, NPPA, NPPB, NPY, NR3C1, NRG1, OLR1, ORM1, OSM, P2RY1, P2RY12, P2RY2, PAFAH2, PAPPA, PARP1, PCSK2, PCSK9, PDE4D,
PECAM1, PGF, PIM1, PLA2G4A, PLA2G7, PLAT, PLAUR, PLG, PON1, POSTN, PPARG, PPIA, PRF1, PRKCH, PRL, PROCR, PROM1, PRORP, PSMA6, PSMB8, PTEN, PTGIS, PTGS1, PTGS2, PTPRC,
PTX3, PYGB, RAMP1, RBP1, RBP4, REN, RETN, RLN2, ROS1, S100A1, S100A6, S100A9, S100B, SAA1, SCAP, SCARB1, SELE, SELP, SEMA3F, SERPINA1, SERPINA3, SERPINB2, SERPINC1, SERPIND1, SERPINE1,
SERPINE2, SERPINF2, SH2B1, SH2B3, SHBG, SHH, SIRT1, SLC6A18, SLC6A4, SMTN, SOCS3, SOD1, SOD3, SORBS1, SORBS2, SORT1, SOX2, SP1, SP3, SREBF2, ST2, STAT3, STC1, STUB1, TAF1,
TBX21, TBXA2R, TBXAS1, TEK, TFAM, TFPI, TGFB1, TGFBR1, TGM2, THBD, THBS1, THBS2, THBS4, TIMP1, TIMP2, TIMP3, TIMP4, TJP1, TLR2, TLR4, TM6SF2, TNC, TNF, TNFRSF11B, TNFRSF1A,
TNFRSF1B, TNFRSF4, TNFSF11, TNFSF12, TNFSF4, TNNC1, TNNI3, TNNT1, TNNT2, TP53, TRIB1, TRPC4, TUBB1, UCP2, UGT1A1, VASP, VCAM1, VEGFA, VWF, WNT1, YAP1, ZNF202
